Organism: Mus musculus
Source: miEAA, miRTarBase mature

microRNAs (1):
mmu-miR-182-5p

microRNA set: Myod1
